# TG(20:3(5Z,8Z,11Z)/22:5(4Z,7Z,10Z,13Z,16Z)/22:2(13Z,16Z))

Organism: Homo sapiens
Source: Harmonizome dataset HMDB Metabolites of Enzymes
Set type: metabolite
Association: protein-metabolite associations by manual literature curation
Measurement: association by literature curation

Genes (34):
APOA1, APOA4, APOA5, APOB, APOC3, APOE, CD36, CEL, CES1, CETP, CPT1A, CPT1B, CPT2, DGAT1, DGAT2, LIPA, LIPC, LIPE, LIPF, LIPG, LPL, MGLL, MOGAT1, MOGAT2, MOGAT3,
MTTP, P4HB, PLB1, PNLIP, PNLIPRP1, PNLIPRP2, PNPLA3, PNPLA4, SLC27A1

Link: http://www.hmdb.ca/metabolites/HMDB51273
